Organism: Bos taurus
Source: Gene Ontology annotations
Aspect: biological process
Evidence codes: ISS sequence or structural similarity

Genes annotated directly (1):
- CHP1 (calcineurin like EF-hand protein 1): involved in, ISS

GO term: positive regulation of sodium:proton antiporter activity
Any process that activates or increases the activity of a sodium:hydrogen antiporter, which catalyzes the reaction: Na+(out) + H+(in) = Na+(in) + H+(out).
Identifier: GO:0032417
Synonyms: positive regulation of sodium:hydrogen antiporter activity; up regulation of sodium:hydrogen antiporter activity; up-regulation of sodium:hydrogen antiporter activity; upregulation of sodium:hydrogen antiporter activity
Parent terms: is a positive regulation of sodium ion transmembrane transporter activity
